Organism: Homo sapiens
Source: ChEA3 tissue library, endocrine glands
Content: genes co-expressed with the factor in samples of this tissue

Co-expressed genes (300):
MAPKAPK5P1, UBE2V1P12, TRIML2, ZNF299P, CTD-2026D23.1, RP11-341G5.2, FADS3, TNRC18P1, CEBPB, CTD-2287O16.3, C11orf87, RMND5A, AC171558.2, AC073109.2, ALX1, RP11-294C11.7, RP11-95M15.2, OR4H6P, LONRF2P1, OR4Q1P, ACTR3BP4, RP11-299H22.4, KLHL21, NLRP10, TARDBPP1,
NR1D1, NBPF21P, ST13P12, AC091813.2, PRPF19P1, RP11-294C11.8, POGLUT2P1, RPS19P6, GADD45B, OR11J5P, RP11-697E23.1, H1-6, HAUS6P2, CBLB, RP11-294C11.11, GOLGA2P11, RP11-294C11.3, IL20, ARL14EPL, OR11J2P, RP11-618P13.1, AC171558.3, CYCSP38, RP11-651J20.1, MMP3,
AC171558.1, RP11-294C11.1, PYDC2, KLF7P1, RP11-78F17.3, MAGEB1, SGCZ, RP11-299H22.3, SETP6, OR4N4, S1PR3, AC139712.2, CTD-2272G21.3, SPANXB1, COLEC10, IL11, RP11-669M2.2, CTD-2533G20.1, ZNF335, OR2H2, RP5-1049G16.4, SPATA16, RFPL4A, RP11-200A13.1, LINC00431,
TSC22D2, OR4F15, RPP40P1, RP11-81B23.1, TP53TG5, RNASEH1P1, RP11-644F5.15, KRT34, GTF2IP6, AMTN, RP11-983G14.5, CEACAMP6, MSANTD2P1, RP5-1100H13.3, IRS2, CD209, QTRT1P1, TLL1, MAGEC3, RP11-955H22.4, CCDC144NL, SPANXC, RP11-781M16.1, CEACAMP8, DKKL1P1,
PIM3, TMCC1P1, BACH1, DEFB116, GULP1, OR11H1, PDE7B, TSPYL6, OR4G11P, IL13RA2, RP11-193H5.2, TPD52L3, RND3, CBLIF, RNF103, CEP295NL, RPL7P18, MAPK6P2, SPANXD, ZNF558, RP11-983G14.2, COG8, TMPRSS11F, PFKFB3, OR4N3P,
AC023347.2, DDX43P1, TAMALIN, OR4F17, CSN1S1, MMP1, CSN2, DCUN1D3, FOXL1, NGF, CCDC34P1, PDE3B, RP11-472E5.3, SLC38A2, SPRY4, GPR161, CLDN14, OR10J4, MCTP1, LVRN, HCG4B, RP11-69H14.9, FOXC2, RP11-107K17.2, KLF18,
ANGPTL2, DKK1, DPP3P1, MYEOV, PTGES3P5, AL356585.1, AL356585.2, RBBP8P1, POTEM, BRDTP1, NIPAL4, KLF7, ZDHHC20P4, LIMA1, ANKRD33, STX3, RGS11, CTD-2083E4.5, OR4G4P, CSNK1A1P3, VGLL3, TFF2, RP11-288C17.1, MAFK, PMP2,
OR10J9P, PNPLA2, CARD18, ARL6IP1P3, NIBAN3, MAFG, RPS3P2, CYP4A22, RP11-294C11.10, CASP5, VTA1P2, ANKDD1A, SERINC5, FST, CENPIP1, MTCO3P31, PCNAP1, OR11H3P, AC133644.3, NABP1, CSF2, AC097463.1, AC009303.3, CTD-2151L9.2, ZNF611,
OR5B12, OR56A3, TRIM33, ZNF280A, RP11-958N24.1, POU3F1, GPR150, PLEKHM1, SMPD3, OR51J1, MID1, OR4F14P, PSG9, NAA11, TNFAIP3, B3GALNT2P1, GHC-1077H7.2, RP11-334E6.4, PTPRR, COX5BP2, LRTM3, CRY1, CCT5P1, CSN3, KRT18P7,
EPG5, AMN1, STK17B, TNFSF9, BCL2A1, CEACAMP10, CPA4, KDM6B, PLCZ1, RP11-200A13.3, PSG6, STATH, RP11-713C19.1, DKK3, AC093616.4, SOX13, TRIML1, RP11-294C11.9, SOX5P1, NWD2, AC012454.4, RPL32P14, ZNF835, H2BC15, INSYN2B,
GRXCR1, KNOP1P3, RNASEH1P2, CNTNAP3B, ITPRIP, TOP1, RP11-496I2.5, ANKLE2, MAST3, AC005336.4, RP4-775C13.1, TEX13B, CAPZA3, RP11-170N16.2, RP11-274M17.2, MCPH1, YOD1, LHX1, KLF4P1, RPL21P133, NFIL3, AC004386.4, AC073135.3, OR4C5, FOLR3,
ZNF699, RND1, ANO3, NCOA3, PKD1, RP11-288C17.3, ZBTB43, HINFP, HIVEP1, RP11-526D8.7, VPS37B, AC009091.1, ATRIP, OR11H13P, ASMT, B3GALT1, NF1P8, RP11-278I4.1, RP11-39H3.1, BCL10, SMCR8, ELMOD1, RPS23P5, GJC1, NF1P6

Transcription factor: BCL6 (BCL6 transcription repressor)
